Phenotype: abnormal embryonic tissue physiology
Species: Mus musculus
Database: Mouse Genome Informatics, Mammalian Phenotype annotations of single-gene genotypes
Description: any functional anomaly in any of the tissues of the embryo proper
Identifier: MP:0008932
Parent terms: is a embryo phenotype
Child terms with annotated genes: abnormal inner cell mass proliferation (70); abnormal motile primary cilium physiology (15); failure of morula compaction (12); abnormal primitive streak elongation (11); delayed rostral neuropore closure (3); delayed caudal neuropore closure (1); abnormal neural crest cell physiology (41); abnormal embryonic tissue cell apoptosis (169)

Genes whose perturbation gives this phenotype (10):
- Ddx11 (DEAD/H box helicase 11): Ddx11<tm1Jiml>/Ddx11<tm1Jiml> PMID:17611414
- Dido1 (death inducer-obliterator 1): Dido1<tm2Cmar>/Dido1<tm2Cmar> PMID:21660050
- Eef2 (eukaryotic translation elongation factor 2): Eef2<tm1.1Lepp>/Eef2<tm1.1Lepp> PMID:22869748
- Lemd2 (LEM domain containing 2): Lemd2<Gt(DD0639)Wtsi>/Lemd2<Gt(DD0639)Wtsi> PMID:25790465
- Pold3 (polymerase (DNA-directed), delta 3, accessory subunit): Pold3<em1Linl>/Pold3<em1Linl> PMID:29447390
- Tgs1 (trimethylguanosine synthase 1): Tgs1<tm1.2Jkr>/Tgs1<tm1.2Jkr> PMID:22982455
- Ubr2 (ubiquitin protein ligase E3 component n-recognin 2): Ubr2<tm1Ytkw>/Ubr2<tm1Ytkw> PMID:14585983
- Vcl (vinculin): Vcl<tm1.1Whz>/Vcl<tm1.1Whz> PMID:20644727
- Wdr4 (WD repeat domain 4): Wdr4<tm1.1Hsi>/Wdr4<tm1.1Hsi> PMID:26751069
- Zc3h4 (zinc finger CCCH-type containing 4): Zc3h4<em1(IMPC)Mbp>/Zc3h4<em1(IMPC)Mbp> PMID:33246328

Further genes annotated to more specific terms (273):
Aatf, Adamts20, Adar, Ahctf1, Aifm1, Aldh1a2, Amer1, Amn, Apex1, Arb2a, Atp2c1, Aurkb, Bcl2, Becn1, Bicc1, Bmp4, Bmpr1a, Borcs6, Bptf, Brd2, Bub1b, Capns1, Ccdc93, Cdc20, Cdc45,
Cdc73, Cdh1, Cdh4, Cdk11b, Cdk7, Cdk8, Cdx2, Cenpe, Cep135, Cfap45, Cfl1, Chd1, Chd7, Chd8, Chek1, Chordc1, Chrd, Cimap3, Clpp, Clxn, Cnbp, Cops2, Cops5, Cops8, Cpap,
Creld1, Ctcf, Ctnnbip1, Cul4b, Dab2, Dad1, Daxx, Dcaf13, Ddx18, Dhx9, Dmbt1, Dnaaf11, Dnaaf2, Dnah11, Dnmt1, Dot1l, Ebna1bp2, Efnb1, Efnb2, Eloa, Emx2, Eomes, Erbb2, Erbb3, Ercc6l,
Espl1, Etv2, Exosc1, Eya1, Ezh2, Fbxl5, Fgf4, Fgf8, Fgfr1, Fktn, Fn1, Fntb, Folr1, Foxa2, Foxi3, Foxj1, Fras1, Frs2, Fxn, G6pdx, Gadd45gip1, Gata3, Gata6, Gbx2, Gclc,
Gdf3, Gdi2, Gins1, Gins4, Gng5, Grb2, Grem1, Hacd2, Hand2, Hif1a, Hnf4a, Hoxa1, Hsd17b12, Hspa5, Htt, Hus1, Ift46, Igsf3, Ilk, Immt, Invs, Jun, Kat2a, Kat7, Kat8,
Kdm2a, Kdm2b, Kdr, Kif11, Kif3a, Kit, Klf5, Lama1, Lemd3, Lhx1, Lin9, Mad2l1, Mapk14, Max, Mcm10, Mcm4, Mcrs1, Mdm4, Med12, Med28, Meis2, Mga, Mis18a, Mks1, Mpi,
Msgn1, Mtor, Nabp2, Nanog, Nbn, Ncapg2, Nedd4, Nle1, Noa1, Noc4l, Notch2, Noto, Npat, Npm1, Nrg1, Nusap1, Odad4, Odc1, Osr1, Otx2, Ovol2, Palb2, Pax3, Paxip1, Pdpk1,
Pelo, Phox2b, Pierce1, Pierce2, Pkn2, Polb, Pold1, Pole4, Polr1d, Pop5, Prickle1, Prmt5, Prpf19, Prtg, Psmd4, Ptpmt1, Rab7, Rad51, Raf1, Rbbp4, Rbm19, Rbm24, Rbx1, Recql4, Rest,
Ret, Rev3l, Rheb, Ripply3, Rnaseh1, Rnf7, Rptor, Ruvbl1, Sall1, Sall4, Sbds, Sema3c, Serpinb5, Setd5, Setdb1, Slc8a1, Slk, Smad2, Smad4, Smarca5, Smarcb1, Smg1, Smg6, Sox10, Specc1l,
Spint1, Sprtn, Srrt, Stat3, Stip1, Suz12, Taf10, Tardbp, Tbx1, Tcof1, Terc, Terf1, Tex10, Thap11, Thoc1, Thoc3, Thoc6, Tjp1, Tjp2, Tmem70, Top3a, Topbp1, Tpt1, Traip, Tsc1,
Tsg101, Ttn, Txn1, Txn2, Uba3, Ube2i, Ubr5, Ugcg, Usp17lc, Usp36, Vegfa, Vps41, Wee1, Wt1, Xab2, Xrcc2, Zeb2, Zfp24, Zfp830, Zfp949, Zic2, Zic3, Zpr1
